# JUN K562 HG19 (part 2 of 2)

Organism: Homo sapiens
Source: ChEA3, ENCODE ChIP-seq library
Content: genes bound by the factor in one ENCODE ChIP-seq experiment

Putative targets, continued:
SAR1B, KCNH6, MIR4420, FXYD2, YIPF1, MRPL38, RRP1, PLSCR1, GPR180, NR2C1, BAGE2, PHF12, ATP5MC3, CYB5D2, TSC22D2, HELQ, FBXW8, INO80C, HSPE1-MOB4, CREB3, ZNF300, ZNF211, TRIP4, NSUN6, URM1,
NEK3, LHX6, XIST, NCAPG, TRAPPC3, NAP1L1, DAB2, HDAC5, LBH, DNAJB11, EXT1, PNO1, WASH2P, DHX15, NOXA1, USP6NL, KPNA3, CCDC90B, DTWD2, FBXO32, TRIM65, PFKFB3, IFT52, PAQR4, CTR9,
CC2D1B, CDKAL1, OAZ1, ZCRB1, FOXN2, KDM4C, TMC7, SLC30A9, MIR4690, EHD2, SIRT2, RPS26, PKM, ZNF813, NEBL, ERMAP, SERP1, HSPB1, VAMP4, DNMT3B, H3C2, CCNE2, IRGM, XRRA1, LIPT1,
TDRD3, TRAF6, DRAP1, EDC3, HAGH, CCDC70, ZNF776, ATRN, TFE3, NDUFV3, WDR4, EFCAB14, RPN2, CBFA2T2, PRKCSH, RBM18, ZNF7, LRRC57, SLC25A25, INTS5, TRIP11, MIR4766, MPZL3, TOP3B, PSAP,
TMEM43, OXR1, H2BC14, ZNF225, B4GALT7, BRF2, ARPC4-TTLL3, KCTD18, PAEP, TXNIP, IKBKG, RPL5, AQR, DDX5, MIR423, SAT2, SNF8, MCM2, TRMT1, MFSD2B, SRRM3, NPRL3, TMED7-TICAM2, INTS9, PTH2,
REL-DT, LRRC23, CCNT1, ADAR, UBQLN1, CLINT1, SLC25A19, SAMD4B, BRCA1, ATF4, TINF2, RNF182, BTG2, TCEANC, RAB1A, GTF3A, SSC5D, PPP6R1, FANCF, SPG21, NAA80, GALNT11, MBD6, SMARCAL1, CDK11A,
MIR4646, PARK7, SSRP1, MRPL12, DCTPP1, DNAJC5, UTP20, FCRLA, S100A13, MSL3B, CTSC, SH3BGR, DNAJC28, TPRKB, ANKRD40, PPM1F, SESN2, PPP3CC, GABARAPL2, GPKOW, TUFM, DDX51, TES, RRP15, MIR20A,
RBSN, ANXA1, KLF7, UBE4A, PICALM, PRICKLE3, SREK1IP1, UTP4, ABLIM3, ZNF181, MIR3175, MAP3K11, ATXN3, NKAP, TRMT10C, ABCA3, SEC22B, CATSPERD, RAB10, TMEM120B, HIVEP1, POLR2J3, NPRL2, CASC3, MTERF1,
DHX40, SBDSP1, OTUD7B, UBE2A, SMARCA4, RIN1, PRDX2, N4BP3, OXTR, SNORD43, GPCPD1, ANP32B, PLAUR, WDTC1, ATAD3B, KLHL11, ZNF600, POR, DPH6, FKBP15, ST20, PTPN4, MBNL2, RAE1, KLHL21,
B3GALNT2, CETN3, ARPP19, ZGPAT, MDP1, TMEM50B, PCNA, GTF2A2, HEMGN, PTGES3, RNF113A, SNORD31, LSM7, USP42, BLCAP, MMACHC, NOL3, PDE8A, LNPEP, DHDDS, THAP7, MTHFR, RPS20, PINX1, FIGNL1,
VASP, PAFAH1B2, YWHAZ, BDP1, SPRR2A, SYS1-DBNDD2, CALCRL, MRPL16, ABRAXAS1, SLC25A44, AP2A2, RUSC2, SNTB2, THNSL1, GSTA4, RPAIN, ADAT1, TRMT61A, HEBP2, EMX1, ACTR3, ZSCAN31, SURF4, CALHM3, NSUN4,
RTN4, DUS3L, RPS4X, MYL6B, SLC38A2, PIK3IP1, GGCX, ZMAT2, MIR215, NDUFA7, MIAT, ZNF517, RPL9, CHM, PTRH1, CDKN2AIP, RAD23B, KPNA6, IQCB1, GTF3C4, NDUFS5, LPXN, CSRNP1, TSC22D4, HDAC8,
RND2, RAD9B, NOP58, ISOC2, TSPAN1, PMVK, PPCDC, PRKAB1, PLD1, PRPSAP1, PLS1, DDX20, DNTTIP1, AP3D1, MAGOHB, MIR3926-2, CLN8, LRRC71, DDX19A, CFAP57, COQ10B, MIR132, PEX11G, RRAS, PARP3,
POC1B-GALNT4, SYNGAP1, TSPAN31, POLE, CLPB, IFNGR1, KMT2C, ERRFI1, OPA1, ZFP36L2, NEURL3, BMPR1A, GLYR1, LINC00235, ZNF22, RAB5B, TRIP6, PPP2R3C, NDUFAF1, TM4SF19-DYNLT2B, HCRT, FOXL2, SACM1L, KBTBD6, ARL6IP4,
SIRT5, MRPS33, SLC35E3, GDE1, ARPC1A, SNPH, MIR22, SRSF11, PRSS50, EIF4E, EXD2, PER2, MRPL43, NEU1, PDLIM3, NELFA, BUD23, SAMD10, METTL5, MCM10, NRAS, SOCS1, RIPK2, MRPL39, SGPL1,
SLC25A38, RBM25, MIR4449, AEN, B4GALT4, TMEM86A, CNPPD1, RBM23, ERCC1, ZNF337, CIZ1, BLZF1, RPS24, DUSP3, BTRC, RNF38, FRAT2, FOXK1, DSCC1, HGSNAT, COPE, CKS2, HEMK1, ZER1, MNX1-AS1,
ARL6IP6, ZNHIT1, SRFBP1, AFG1L, PCBP2, BRD9, RPLP0, M6PR, SPSB3, PAXBP1-AS1, ELP1, ACADVL, FBXL12, CNP, INTS10, RNFT2, TM9SF2, CDS2, KCNH4, MRPL10, COX5A, DCAF17, VPS16, SLC39A6, PPP2R2A,
ANKZF1, BRCA2, DEPDC4, VPS33A, OIP5, TXN, SACK1D, SNAR-G2, GCDH, PYGO2, MRPL2, RBAK, ZCCHC7, NUSAP1, MAPK1, PHF10, HJURP, ESYT1, TMEM156, ZNF280A, LTN1, APBB3, RPUSD2, NOL12, MAGEA12,
ELP4, LETMD1, E4F1, STX18, ZFYVE1, IPPK, KBTBD8, WDR59, ASIC4, BTBD1, BCR, DET1, RBM39, MYCBP2, IRAK2, TK1, HK2, SLC37A3, ADAMTS7, ZFAND2A, CCDC47, NDC1, EIF2B3, PALD1, GTF2B,
YPEL4, ASB6, ZNF611, ELF1, BMS1P4, RBPJ, NOM1, SLC1A5, SRXN1, PKP3, INTS11, SCYL2, RNF149, SLC9B2, NHLRC4, PCGF5, RPL12, MIR3143, DDX21, NOAZFP, ARL8B, CNTROB, TRAF3IP2-AS1, SFPQ, PSMB5,
LUZP1, PSMD12, CYB561D2, ADGRF2P, CAT, INCA1, RNF10, KDM6A, PLPP3, DIPK1B, MAN2C1, ANKRD46, OGDHL, KIF5B, STX16-NPEPL1, CELF1, TUBB6, VPS37B, RBM8A, PLA2G6, MDK, RBM42, MCAT, DDX54, EIF4H,
ZBTB33, RCHY1, MEX3C, MIR3198-2, ETV3, UNC13D, SND1, MRPL49, HAUS2, RAB6A, ZBTB10, MIPEP, PIP4K2B, PHLDB1, SRRT, PAXBP1, MAP1B, CCNB1IP1, DCUN1D5, ZNF268, IRAK4, EIF2B4, MIR4664, IBA57, OTUD3,
MRTO4, SLC9A1, ZNF274, PPP1R15A, FURIN, ZNF367, AFF1, SPAG7, ZNF808, COX19, DIS3L2, SP140L, CHST11, CUL4A, RPL38, BRAT1, NOL7, SNORD79, NCBP1, UBE2Q2, CUEDC2, TRIB3, B4GALNT1, ARHGDIA, STXBP4,
RCC2, IKZF5, WARS2, TRMU, ABCG1, VMA12, MACC1, CDC5L, LINC00221, APPL1, DLEU2, ZMAT1, GXYLT1, DDOST, PPFIA3, MAP2K5, PPP3CB, SACK1G, HOXC9, KIAA1143, STX16, ALDH1B1, HES1, RSL1D1, GPBP1,
HSF2BP, CALHM5, CMC1, CIRBP, GLI1, GSTCD, REXO4, PEMT, PHPT1, PRDX6, CDCA2, RCL1, COX6B1, GGACT, TBC1D17, METTL9, TOMM34, USP39, DNAJC2, NUP42, MEPCE, ECM1, EIPR1, HK1, ZFP36L1,
DDX10, PSMD9, CHRNA6, DGCR8, ZNF169, ZNF10, ABRAXAS2, PTPN9, ZNF174, NFATC2IP, POGLUT3, SLC35A4, ZCCHC3, ARF1, CDK11B, H1-4, TET1, SUGP1, PBRM1, USP35, LPCAT1, PCCA, UTP18, CELSR3, NIF3L1,
LRRCC1, BCL2L2-PABPN1, THOC5, CYP3A5, ZNF226, IGHMBP2, NECAP2, SUMF2, SNHG11, PRMT9, IFT57, CSTF1, ZNF175, FAM234A, USP9X, NME7, LZTFL1, LINC00466, SIRT4, XXYLT1, RBM41, SLC25A53, DMAP1, CASP6, YME1L1,
ARPC4, RPP40, LAGE3, AK9, SLC25A39, STX3, ITGB1BP1, TMEM131, TMEM127, H2BC21, NINJ1, PANK3, SMAD6, MRPL46, TNFRSF10B, TOR1B, TMEM41A, POT1, LRRC8B, SNX6, YARS1, SNAPIN, ELAC1, CISD3, PTPN18,
MAP3K6, TMEM102, FRAT1, POLR2I, ZNF669, STAT5B, MFN2, ATG4B, SLC26A9, FBF1, MIR1282, GINS1, MED6, PSMA7, MIF4GD, TAF1, YIPF2, MRPL45, ANTKMT, EIF5, SERINC5, RNASE4, PDS5A, VGF, POLR3D,
PTPRU, CES3, TIMCC, TOP3A, UBLCP1, NADK, MTMR9LP, TRMT2A, IGFBP6, SNORA9, ENTPD3-AS1, TBL1X, NUP107, ACTL6B, HERPUD1, ACSF3, DFFB, MIR663A, MTOR, CEP95, TRIB1, KLC1, FOXO3, TCFL5, MICAL2,
CDC14A, KLHL17, GM2A, ATP2C1, BTBD19, ABHD14A-ACY1, DUS2, SNORA84, BUB1B, ACADSB, MIR3188, AATF, SLC2A1, USP2, MED18, RNF166, PI4KA, ZCCHC9, WDR55, RNASEH2A, EIF2S3, SCARNA16, MIR3654, OSTM1, TMEM134,
RP9, PRPF3, CHEK2, ACOX3, TMEM52, DDX18, CEP83, CLK1, YBEY, IGFN1, OXSM, ZNF451, BIRC6, BCL2L2, DUSP16, GAN, TMEM170A, PSMD14, RAC2, ZNF767P, KDELR2, DNAJC30, MARS1, SELENOT, MATR3,
JMJD1C, SEPTIN7P2, ZNF580, GTPBP4, SKA1, ROM1, DCAF11, FAM8A1, ULBP1, RELA, KLHL27, GP1BB, NUP98, NSUN5, SLC19A1, ZNF674, ZNF350, CHMP6, CCDC86, NUDT15, HKDC1, CDK12, NAPSA, MRPS15, KLF6,
SNORD1C, RGL2, TMEM140, VPS25, ANAPC16, THSD1P1, POP4, CLPP, JOSD2, GPATCH3, DHX38, NAGPA, POLR3C, STXBP2, CENPL, STAT1, XRN1, CD2AP, NEK2, CTCF, IRF2BP2, EDEM2, FANCD2, USP22, GPSM1,
MIR4651, POLR3B, ITGA5, TAF10, KIF9, SEM1, FBXW5, LHX3, ZNF800, SLC39A11, CD3D, SIRT1, C1QBP, PDCD11, PRKRIP1, AFMID, MTF1, TESMIN, PYROXD1, PCNA-AS1, DERL3, DVL2, MSI2, TMCO6, ERP29,
TBL3, SMYD4, CGGBP1, DCTN6, DSCR4, EXOC6B, RPL24, NT5C2, CSRP1, MSMO1, RAB4A, UBALD1, RALA, MAFG, DZANK1, TLE6, KLHDC4, EIF4EBP1, H4C3, IFNAR1, RPS13, YJU2, IDS, RACGAP1, ETFDH,
HEPH, YTHDC2, HSPA9, DAGLA, VAMP5, PPM1G, CIAO3, COLGALT1, RAD52, ZNF786, KYAT1, CDCA5, ALPL, CLTA, TRPT1, PXMP2, SRP19, PLD3, LNX2, ARL5A, TLE3, PLTP, SERPINB8, CBLL1, CCDC150,
MT2A, SNRPE, B3GNT3, GNG5, COQ8B, CEBPB, GFM1, TSN, FUS, MIR19A, NDUFS7, TRIAP1, SMCR8, SPRED2, DRG2, ETF1, ZNF83, TFB2M, ZNF408, FADS1, CLIC2, SYNGR2, BCL3, MYLIP, ERVK13-1,
KLHL18, OSBPL8, CAPNS1, KBTBD7, MIR4442, CCNQ, TRIM45, PHAX, CENPU, KRTAP2-4, FLT3LG, ENSA, SNORD28, SMARCD2, NDUFA11, IRS2, MTF2, TEKT4P2, ACOT13, HDHD5-AS1, AEBP2, MICALL2, CLCN3, ZNF253, PPP1R3E,
AP1B1, SAFB2, ACTN4, DNAJA3, ZFR, RRAGA, ATOSA, LINC00115, MAGEB10, SF3B3, RFC3, PAK1, FLYWCH1, PITPNB, ZNF410, EIF4E2, LGALS9, MTHFD2, DPM3, B3GNT6, CREB3L4, TUBB4B, GNL2, TPTEP1, FAU,
HIBADH, QTGAL, PABPC1, ZNF284, RNMT, DUSP23, TMEM150A, PUM3, APOO, CCDC7, IST1, DIDO1, COX10, HUS1, VPS50, PA2G4P4, MIR1181, AHCYL1, ZFPL1, CHCHD4, GDF15, CDIPT, CRYBB2P1, GDPD1, NOP10,
GADD45GIP1, PNKD, RBBP6, NOP53, TBK1, STRA6, CMTR2, REV1, DDX31, GTSF1, STK4, RHOT2, MEA1, PTPRS, YPEL1, RBMX2, LOH12CR2, HPS5, DLGAP1-AS1, CRTC1, GEMIN7, FBXL18, NLRP4, PCBD2, SARS1,
ATP6V1G1, RANBP2, RAB35, CHRAC1, CHD2, SIRT7, PLAAT3, TRMT13, ICAM4, CAMK2N2, NUP205, TRMT1L, NFAT5, PRSS41, KRT79, SLC38A7, GAS5, CALM1, FIBP, WDR82, NBEAL2, NKIRAS1, POLR2A, DUSP14, RAD51C,
EAF2, SNX1, PHYKPL, MAGEA8, DPH1, CDC42, CEP120, MRPS16, TMT1B, EXOC1, MIR1207, TBCB, NDUFB7, ZNF697, DPH7, SPPL3, FAM162A, GADD45A, HSPE1, H4C8, SYNJ2, UTP11, TRAPPC10, SLC25A37, PGP,
FBXO33, CREM, REPS1, POC1B, BEND3, MADD, RING1, EWSR1, MMP19, IFT20, ID1, PRPF31, PXT1, PDS5B, CTU1, CENPW, YIPF6, YDJC, GALNT6, POLDIP3, CHCHD10, MIR4648, EIF3A, SUGP2, METTL23,
TMEM165, ATP7A, MRPL19, TIPARP, CYFIP1, COIL, MYH16, SF3B5, CBX4, WDR37, SYF2, SNHG20, DYNLT4, LTK, NDUFB5, NEK4, NOL9, SLC25A33, UTP3, ZNF581, ZNF513, EPG5, PRMT5, IGFL4, KLK8,
BTBD10, NR4A2, PRCC, ZFP69B, SCG2, SLC29A1, ZBTB45, KLF9, ATG4A, PHF8, UBE2H, RIMKLB, SNHG1, MIR3189, ZKSCAN1, ZC3H10, ST7-AS1, KRT10-AS1, ALDOA, MIMS1, LIG4, UBE2Q2P1, PSMD5, PIGG, PIPOX,
GPD1L, NUP214, IFT80, CCDC61, MTR, NME1, THOC1, MTG2, EIF5A2, AKAP11, IFT38, NME1-NME2, FAN1, F3, POGZ, ASF1B, PUS3, EDF1, UBE2D2, TSPAN4, PFDN4, KDM6B, NEURL2, MFSD1, UPF2,
SS18L2, SLC29A3, RPS3A, DIP2B, LDHA, TUBA1C, MAGEB2, CRY1, THADA, SLC67A1, TVP23B, ZNF263, EEF1AKMT3, STARD3NL, HINT3, FANCA, PHB2, ZNF2, PTDSS2, ATPSCKMT, AP4M1, PRPF40B, KPNA4, CSNK1D, VTRNA1-1,
CSDE1, LBX2, R3HCC1, MX1, GNPTG, LGALS1, BCL2L13, ARHGAP27, MEGF8, GUK1, TOR1AIP1, IZUMO4, SLC7A5P2, PMAIP1, MIR3661, THYN1, RBM15B, JOSD1, PRECSIT, ZNF579, ZNF644, AKT2, DNAJC27-AS1, CLN3, SF1,
HIRA, TBL1XR1, CDC37, TNFRSF12A, B3GALT4, CRELD1, LYRM7, MAGT1, SDCBP, ZDHHC8, TESC, CCDC117, SNORD114-16, NUDT9, SPHK1, DGAT1, ITFG2, MRPS34, AARS2, COX7C, SLC45A4, ZNF34, MIR4453HG, SUV39H2, SLC26A6,
NF1, ATG7, PDZD11, WBP2, ZNF438, ATP6V1H, MAFF, GEM, IKBKB, MIR4733, SRP9, GUSBP2, ENTR1, TTBK2, SREBF1, ZNF331, DNAJC16, RETSAT, IFI16, ANAPC13, SPATA7, TERC, YTHDC1, TMEM126A, WDR74,
EMC4, COA3, PPP1R8, PLK3, RPA2, TASOR, RMND5B, NNMT, PCK1, SKP2, KRTAP10-5, MIR194-1, H4C4, DDX11L2, MORF4L2, SLC35B4, ARMC6, ALG3, SPATA12, ARID1A, COTL1, RPL27A, RWDD1, MIR4738, JMJD4,
BAGE5, SRM, CCT4, TNFRSF8, EXOSC6, PPP2CB, CCDC71, HEMK2, SMG7-AS1, NCOA5, ZKSCAN4, TRMT5, GP6, H2BC5, ORAI2, ADIPOR2, NUDT4, TLR6, ATG16L2, NR1D1, SLC22A11, MIR4470, SNHG12, CTU2, ZNF778,
PDZD8, HOXC10, MAGOH, AHI1-DT, AP1S2, MIR3655, TMEM44, FZD9, CNPY3, SPCS2, MIEN1, PDIA4, ZFP91, IL10RA, MCM6, ATE1, SWT1, SNHG4, CCDC9, LUZP6, GEMIN6, PLAU, BCAS2, RPS15A, COX18,
EXOSC2, GAK, LNX1, UCHL5, BCL6, KRR1, JMJD6, DIPK1A, S1PR2, TMEM120A, ZCCHC8, TMED4, ADGRL1, P2RX6, TMEM198, SCARNA27, UMPS, PLEKHB2, MALAT1, CERCAM, BET1L, PCGF6, DUSP1, BSDC1, MRPL23-AS1,
MRPL18, ATP6AP2, DYM, EMP3, CDC73, TEP1, EPS8L3, ST3GAL5, RAD23A, UBA6-DT, ZNF398, RPL27, GTF3C6, SRF, ZNF280C, NUTF2, VEZT, GPS1, MRPL1, MAT2A, TSGA10, SLC27A4, NAMPT, POC1A, FTSJ3,
LPIN3, ZDHHC4, SREBF2, RABGGTB, SLC12A2-DT, MIR4434, ANKRD26, ANKRD30BL, SART3, CSAG1, MANF, MIR1208, RPPH1, AQP11, PERP, RAB40C, WDR1, FOS, PCID2, ATF3, F2RL2, PLPP7, ASH2L, PRXL2B, SPIRE2,
BRD3OS, IFT56, MIR4658, SCYL3, IPO9, PHLDA2, BNIP3, SUN1, CD247, DEPDC1, KDM5B, RPL29, NOC3L, CNOT9, GPATCH4, DAGLB, GYG1, GPAT3, STX4, PPP1R12B, PRMT3, FASTKD1, TRAPPC1, PIK3R3, ATXN7L1,
CAPRIN1, TFRC, BCAS4, HEXB, PCMT1, PPWD1, LRSAM1, PPP1R35, GCC2, JUN, LYSMD1, SNORD26, TXNDC16, RABAC1, HNRNPU, MAPRE1, TMBIM1, RPL35, GTF2IRD1, KMT5C, GATD1, GEMIN8, MIR4659B, SCG3, MDN1,
XAB2, EMD, MDC1, TAFAZZIN, MMAB, PPP2R3B, MIR591, EP400, PLD6, EEFSEC, PEX14, ZNF165, HCG25, PAFAH2, ADNP, GTF3C1, OCIAD1, FYCO1, GNPDA1, ZDHHC7, TOMM22, KLHL12, SDHAP2, STT3A, TAB3,
IQCN, SLC35F5, TFR2, DRC3, ABHD13, HAUS8, PSMD3, SPATA24, CRKL, S100A2, ATXN2, SLC25A28, THRAP3, STAT6, YIF1A, TAF2, AP2S1, TRAF3IP2, TOR1AIP2, PIP5KL1, BTF3L4, ALKBH5, ABCD4, ARV1, TYW1B,
RLIM, CHP1, CLDN6, LMNB2, POM121, ZNF543, TUBB1, CD63, ESS2, ERN1, NEAT1, ADGRF3, ECE1, PREB, PNPLA8, UBOX5, ABCC4, IRF6, CASP3, RPL23AP53, AHNAK, HNRNPH1, BAG4, NPTN, JUNB,
AURKA, NEMP2, FAM168B, LIAS, RNPS1, OXSR1, RRP12, ZNF425, FDXACB1, DGCR6, GPR137C, TMEM87B, RNU4ATAC, RBM7, EEF2K, ACTL8, ARMC7, ACTG1, PSMD13, SBDS, LINC00339, TEAD1, HTATIP2, H2BC9, FXYD4,
TRIM44, HOXC13, CLIC4, CENATAC, SP110, SDR39U1, DDX41, RANBP3, CASP10, PDAP1, RPSA, TTC9B, SYAP1, H2BC15, LUC7L2, LAPTM5, BORA, PHF7, TM2D3, N4BP2, UNK, PSMG3, RIC1, ATPAF2, FAM120AOS,
SPPL2B, THAP5, FAF2, SLC25A42, TTC13, CD164, WDR11, CAPG, IRF2BPL, DNAAF5, UBN1, HNRNPA1L2, TSPYL6, PLAGL2, NSA2, DNAJB2, MIR17, RAB13, SNIP1, EIF2D, RBBP7, GLO1, FER, TNNI3, GUSB,
MIR4674, ZNF76, PCYT2, GLYCTK, RSPH3, AHCTF1, SPATA2L, MRPS2, CDK5, COPS2, ADGRG7, FUNDC2, HNRNPA0, CS, ADSS2, ZNF846, UBQLN3, NUCKS1, DYRK1A, SRRM1, RUNX3, RPL3, HADHA, PAN2, METTL1,
CCDC138, SH2B3, TMEM116, PLEKHN1, GAA, BAX, SPAG9, FBXL20, SRSF2, LYRM4, CLEC16A, BTG1, NECAP1, SLC38A6, TRAP1, DEDD2, CDKN2C, AGPAT4, INHBE, SLC38A9, UBE2B, RPL31, PRKAB2, RNF103, RYBP,
SMUG1, ARL1, COASY, USP28, NOB1, STK40, TBC1D20, PLEKHG2, SNAI3, PDE7A, NFKBIE, MIR3190, RPUSD3, ZBTB11, NUP58, CCP110, PLAT, ZNF551, GNAO1, GTF2H1, CDK4, SETD4, TUBB2A, RRN3, S1PR4,
CHTF8, LNPK, MIR155, HPS4, MYL6, ZNF576, SLC9A8, EEF1A2, DTX3L, AGFG2, HS1BP3, IRGQ, MINK1, ZNF687, RAB11B, STEAP1, ADH5, CTDNEP1, LETM2, RAB2B, MSH6, NOL8, MOSPD1, SPA17, MTERF4,
KCTD21, ABHD11, BYSL, PLA2G4F, RPS6KL1, ZNF629, XPNPEP3, IL6ST, MBOAT7, SENP2, STX18-AS1, SNRPB2, APRT, FBXO31, KMT2E, MIR4289, ISL2, COQ5, SLC25A6, PTMS, HAUS5, CENPP, MAPKAPK5, TMEM39B, PRDM15,
MTPN, TMUB2, FCGR2A, GABARAP, NSMCE3, ATIC, ZSCAN32, PPP1CB, HDAC1, ZNF324B, SAYSD1, ASF1A, BRK1, MIR1307, FNDC3B, COMMD3, CPPED1, CTNND1, ARL2-SNX15, MGRN1, FBLN2, FZR1, KRT19, DHX9, ATP6V0C,
ZFP30, TOLLIP, JAGN1, TRAPPC2B, PHF20, UBL3, POLR1F, DDIT4, MRPS5, ZZEF1, PARD6A, FNIP1, MIR4710, GTF2A1, AFF4, ATF1, PSME4, TYMS, TRIM11, CCDC142, TMEM41B, CAV2, CCDC97, DUSP8, DENND4A,
DPY19L4, INKA2, NDOR1, STAMBP, RPS28, NOL10, AZIN1, TMED7, DHRS13, CTSD, SFN, PCOLCE, SYNRG, UBE2J2, SHARPIN, CAPS2, MASTL, TSTD2, HSDL1, ZNF622, SMC5, MIR1915, MARCHF3, GFUS, NDUFA5,
LRWD1, SLC35B2, TTC31, GSPT1, ANP32E, CCDC88C, VPS72, TRIM32, APTX, SLC2A3, HSPA5, PPOX, RGS5, MIR4492, POLR3E, BAK1, PHOSPHO2, CLDN12, CCDC127, MIR648, INTU, ADAT2, MRPL54, CDC42EP1, SEH1L,
KIF5C, MIR4258, TAF5L, POLR3F, BCL10, TP53INP2, NMI, CDC16, TSFM, MRPL55
